# PMC6255815-41598 2018 35791 MOESM8 ESM.xlsx-工作表1-ABL1 ABL1

Organism: Homo sapiens
Source: Enrichr library Rummagene kinases
Set type: gene sets mined from supplementary tables of open-access papers
Resource: https://rummagene.com/

Genes (24):
CSNK2A1, COMMD3-BMI1, ARRB1, BRCA1, HUWE1, EZH2, EWSR1, SIRT7, EIF4A3, MAPK3, HDAC5, PRKDC, ESR1, MAPK1, TP53, ARRB2, CSNK2A3, FBXO6, CUL7, NTRK1, BMI1, RPS27A, IKBKG, TRAF6

Study: PMC6255815
